# ferrous iron binding

Organism: Homo sapiens
Source: Harmonizome dataset GO Molecular Function Annotations 2025
Set type: molecular function
Association: gene-molecular function associations from curated gene annotations
Measurement: association by literature curation

Interacting selectively and non-covalently with ferrous iron, Fe(II). (Gene Ontology, GO_0008198)

Genes (24):
- ACP5 (acid phosphatase 5, tartrate resistant)
- ALKBH1 (alkB homolog 1, histone H2A dioxygenase)
- ALKBH2 (alkB homolog 2, alpha-ketoglutarate dependent dioxygenase)
- ALKBH3 (alkB homolog 3, alpha-ketoglutarate dependent dioxygenase)
- CDO1 (cysteine dioxygenase type 1)
- DNAJC24 (DnaJ heat shock protein family (Hsp40) member C24)
- DPH3 (diphthamide biosynthesis 3)
- EGLN1 (egl-9 family hypoxia inducible factor 1)
- EGLN2 (egl-9 family hypoxia inducible factor 2)
- EGLN3 (egl-9 family hypoxia inducible factor 3)
- FECH (ferrochelatase)
- FTH1 (ferritin heavy chain 1)
- FTHL17 (ferritin heavy chain like 17)
- FTL (ferritin light chain)
- FTMT (ferritin mitochondrial)
- FTO (FTO alpha-ketoglutarate dependent dioxygenase)
- FXN (frataxin)
- HAAO (3-hydroxyanthranilate 3,4-dioxygenase)
- HIF1AN (hypoxia inducible factor 1 subunit alpha inhibitor)
- ISCU (iron-sulfur cluster assembly enzyme)
- PHYH (phytanoyl-CoA 2-hydroxylase)
- SNCA (synuclein alpha)
- TET2 (tet methylcytosine dioxygenase 2)
- TF (transferrin)

Link: http://amigo.geneontology.org/amigo/term/GO:0008198
